Gene set: synaptic transmission, glutamatergic (GO:0035249)
Species: Drosophila melanogaster
Database: FlyEnrichr library GO Biological Process GeneRIF
Set type: genes linked to the term through PubMed papers that mention both

Genes (12):
- CaMKII (Calcium/calmodulin-dependent protein kinase II)
- CASK (CASK)
- Dysb (Dysbindin)
- e (ebony)
- GluClalpha (Glutamate-gated chloride channel subunit alpha)
- Mad (Mothers against dpp)
- mir-1000 (mir-1000 stem loop)
- Octbeta2R (Octopamine beta2 receptor)
- pre-mod(mdg4)-AD (pre-mod(mdg4)-AD)
- S6kII (Ribosomal protein S6 kinase II)
- unc-13 (unc-13)
- VGlut (Vesicular glutamate transporter)
